NADPH dehydrogenase (quinone) activity
Caenorhabditis elegans, Gene Ontology annotations

Catalysis of the reaction: NADPH + H+ + a quinone = NADP+ + a quinol.

Identifier: GO:0008753
Parent terms: is a NAD(P)H dehydrogenase (quinone) activity; is a NADPH dehydrogenase activity
Aspect: molecular function
Evidence codes: ISS sequence or structural similarity

Genes annotated directly (1):
- rad-8 (Reticulon-4-interacting protein 1, mitochondrial): enables, ISS (part of ubiquinone biosynthetic process; occurs in mitochondrial matrix)
